Disease: Charcot-Marie-Tooth disease type 2E
Species: Rattus norvegicus
Database: Alliance of Genome Resources disease annotations
Description: A Charcot-Marie-Tooth disease type 2 that has material basis in heterozygous mutation in the light polypeptide neurofilament protein gene (NEFL) on chromosome 8p21.
Identifier: DOID:0110165
Synonyms: autosomal dominant Charcot-Marie-Tooth disease type 2E; Charcot-Marie-Tooth disease, axonal, Type 2E; Charcot-Marie-Tooth neuropathy type 2E; CMT 2E; CMT2E
Parent terms: is a Charcot-Marie-Tooth disease type 2; is a autosomal dominant disease
Evidence codes: IEA electronic annotation

Associated genes (1):
- Nefl (neurofilament light chain): implicated via orthology, IEA based on NEFL (Hsa), Nefl (Mmu)
